alcohol-forming long-chain fatty acyl-CoA reductase (NADP+) activity
Xenopus laevis, Gene Ontology annotations

Catalysis of the reaction: a long-chain fatty acyl-CoA + 2 H+ + 2 NADPH = a long-chain primary fatty alcohol + CoA + 2 NADP+. A long-chain fatty acid has an aliphatic tail containing 13 to 22 carbons.

Identifier: GO:0102965
Parent terms: is a oxidoreductase activity, acting on the aldehyde or oxo group of donors, NAD or NADP as acceptor
Aspect: molecular function
Evidence codes: IEA electronic annotation; ISS sequence or structural similarity

Genes annotated directly (2):
- far1.L (fatty acyl-CoA reductase 1 L homeolog): enables, IEA; ISS
- far1.S (fatty acyl-CoA reductase 1 S homeolog): enables, IEA
